# Smoking

Organism: Homo sapiens
Source: Harmonizome dataset DisGeNET Gene-Phenotype Associations
Set type: phenotype
Association: gene-phenotype associations curated from genetic association studies
Measurement: genetic association by data aggregation from genome-wide association and other genetic association studies

Genes (340):
ABCA6 ACAN ACAP2 ADAMTS7 ADAMTSL3 ADAP2 ADGRG6 AIFM3 AK9 ALPK3 AMZ1 ANAPC13 ARHGAP15 ARID5B ASB2 ASB4 ASCC3 ASIC2 ASRGL1 ATP5MF ATP5MF-PTCD1 ATXN2 BBX BDH1 BDNF
BEND7 BRINP1 BRWD1 BTRC CA10 CABLES1 CABP1 CACNA1D CACNA2D3 CADM2 CADPS2 CALCR CAMK1D CAPN13 CARM1 CAV3 CCDC39 CCDC91 CCDC92 CDAN1 CDH13 CDK19 CDK6 CEACAM3 CELF4
CFTR CGAS CHRM3 CHRNA3 CHRNA4 CHRNA5 CHRNB3 CHRNB4 CLSTN2 CLYBL CMIP CNNM2 CNTNAP4 COBLL1 CPEB4 CPPED1 CPSF4 CPXM2 CYP21A2 CYP2A6 CYP2A7 DAGLA DCC DCST2 DEFB116
DFFA DGKG DIS3L2 DNAH10 DNAJB4 DNAJC1 DNM3 DNMT3A DNMT3B DOCK1 DOCK3 DPY30 DYM DYTN EFEMP1 EFNA5 EGLN2 EHMT2 ELAVL4 EMC3 EML1 ERCC6L2 ESRRG ETV5 EXOC4
EYA2 FAM13A FAM163B FAM222A FBXL16 FBXL17 FER FGGY FHIT FLRT1 FNDC3B FOXO3 FPGT-TNNI3K FTO GALNTL6 GIPC2 GLIS3 GNA12 GNAT2 GOLGA3 GRAMD1C GRID1 HDGFL2 HDLBP HECW1
HHAT HHIP HIP1 HLA-C HOXA11 HOXC12 HOXC4 HOXC5 HOXC6 HS6ST3 HSD17B3 HYKK IGF1R IGSF10 IKZF4 ILRUN INO80E IQCJ-SCHIP1 ITGB8 ITIH4 ITPR1 JAZF1 JRK KAT8 KCTD19
KIAA1210 KIAA1217 KIF1B KLF13 KLF7 KSR2 LAMA2 LCORL LILRB4 LIN28B LINGO2 LOXL1 LPXN LRP1B LRPPRC LRRC4C LTBP1 MACROD1 MAD1L1 MAML3 MAP1LC3A MAP2K5 MAP3K20 MCM9 MCTP1
MED12L MGAT4C MGMT MICAL1 MICALL1 MIPEP MMP26 MRPS22 MSRA MTCH2 MTIF3 MUC4 MYO16 MYO1F MYO9B MYRIP NAV1 NAV2 NCAM1 NDUFAF2 NELL1 NHSL2 NOL4L NPAS2 NPAS3
NPC1 NR2E3 NRAP NRXN1 NRXN3 NT5C2 NT5DC2 NTM NTN1 OLFM1 OPCML OR51D1 OR5A2 OR5AN1 PAK5 PAPPA PATJ PBRM1 PCCA PCDH15 PCDH9 PDE1C PDE4B PEPD PHC2
PHF8 PID1 PIGC PIK3CB PINX1 PLA2G4E PLCB1 PLEKHA5 PLPPR5 PLXNA4 PMFBP1 POLR1B POU6F2 PPIA PRKN PRMT3 PRRC2A PSCA PTCD1 PTCH1 PTPA PTPRD PZP QPCTL RAD18
RAI14 RANBP17 RAPGEF5 RASA2 RASGRF2 RBFOX3 RELL1 REPS2 RERE REV3L RFLNA RMC1 RNF103 RNF103-CHMP3 RPTOR RSPO3 RUNX1 SBK1 SCARB2 SDK1 SEC11A SEMA5A SEMA6D SERPINA1 SFXN2
SLC22A4 SLC24A3 SLC38A3 SLC39A8 SLC4A10 SLC60A2 SMG6 SNX10 SNX25 SNX29 SOS2 SPMIP3 SPOCK1 STK10 SUFU SUGCT SYNPR SYT17 TAFA4 TANK TBX15 TCF7L2 TENM2 TERF2IP TG
TGFB2 THSD7B TMEM132B TMEM63C TNFAIP8 TNIK TNK2 TNNI3K TOMM40 TOX TPM3 TRAF6 TRAPPC9 TRIM66 TRIM8 TRIML2 TRPM3 TSEN15 TTC7A TXNDC11 U2AF2 UBAP2 USP34 VTI1A WARS2
WDPCP WIPI2 WNT2 WWOX XKR6 XXYLT1 YWHAQ ZBTB20 ZBTB38 ZC3H4 ZFHX3 ZNF407 ZNF417 ZNF423 ZNRF3

Link: https://www.disgenet.org/browser/0/1/0/C0037369
